Disease: H syndrome
Species: Homo sapiens
Database: GenCC gene-disease validity submissions
Identifier: MONDO:0011273

Genes (1):
- SLC29A3 (solute carrier family 29 member 3): definitive (autosomal recessive, ClinGen) PMID:18940313 PMID:19336477; strong (autosomal recessive, Genomics England PanelApp); strong (autosomal recessive, Labcorp Genetics (formerly Invitae)) PMID:18940313 PMID:19336477; supportive (autosomal recessive, Orphanet) PMID:18940313; 1 more
